# mitochondrial degradosome

Organism: Xenopus tropicalis
Source: Gene Ontology annotations
Aspect: cellular component
Evidence codes: IBA biological aspect of ancestor

A mitochondrial protein complex with 3' to 5' exoribonuclease activity that participates in intron-independent turnover and processing of mitochondrial transcripts. In humans, the mitochondrial degradosome is a pentameric complex, and in yeast it exists as a heterodimer.

Genes annotated directly (1):
- supv3l1 (Suv3 like RNA helicase): part of, IBA

Identifier: GO:0045025
Synonyms: mtEXO
Parent terms: is a mitochondrial protein-containing complex; is a exoribonuclease complex
